Organism: Homo sapiens
Source: GenCC gene-disease validity submissions

Genes (1):
- ABCB7 (ATP binding cassette subfamily B member 7): strong (x-linked, Genomics England PanelApp); moderate (x-linked, Illumina) PMID:10196363 PMID:11050011; strong (x-linked recessive, Labcorp Genetics (formerly Invitae)) PMID:10196363 PMID:16467350; strong (x-linked, Labcorp Genetics (formerly Invitae)) PMID:4045952 PMID:10196363; 3 more

Disease: X-linked sideroblastic anemia with ataxia
Identifier: MONDO:0010524
